# b3gat1

Organism: Homo sapiens
Source: Harmonizome dataset GeneRIF Biological Term Annotations
Set type: biological term
Association: gene-biological term associations from literature-supported statements describing functions of genes
Measurement: association by literature curation

beta-1,3-glucuronyltransferase 1. The protein encoded by this gene is a member of the glucuronyltransferase gene family. These enzymes exhibit strict acceptor specificity, recognizing nonreducing terminal sugars and their anomeric linkages. This gene product functions as the key enzyme in a glucuronyl transfer reaction during the biosynthesis of the carbohydrate epitope HNK-1 (human natural killer-1, also known as CD57 and LEU7). Alternate transcriptional splice variants have been characterized. [provided by RefSeq, Jul 2008] (NCBI Entrez Gene Database, 27087)

Genes (3):
MGAT5 SLC9A9 B3GAT1
